Phenotype: abnormal protein localization to kinetochore during mitotic anaphase
Species: Schizosaccharomyces pombe
Database: PomBase single-locus phenotype annotations
Description: A cell phenotype observed in the vegetative growth phase of the life cycle in which the localization of a protein to the kinetochore of a chromosome is abnormal during anaphase of mitosis.
Identifier: FYPO:0007401
Synonyms: abnormal protein localisation to kinetochore during mitotic anaphase; abnormal protein localization to kinetochore during anaphase of mitosis
Parent terms: is a abnormal protein localization to kinetochore during mitotic M phase

Genes whose perturbation gives this phenotype (1):
- sld5 (GINS complex subunit Sld5): sld5delta (deletion, cell growth assay) PMID:16199877
